Organism: Homo sapiens
Source: Alliance of Genome Resources disease annotations
Evidence codes: IAGP association of genotype and phenotype

Associated genes (1):
- FTCD (formimidoyltransferase cyclodeaminase): implicated, IAGP

Disease: glutamate formiminotransferase deficiency
A vitamin metabolic disorder characterized by elevated formiminoglutamate in urine and plasma and variable intellectual, developmental, and hematological phenotypes that has material basis in homozygous or compound heterozygous mutation in the FTCD gene on chromosome 21q22.3.
Identifier: DOID:0111679
Synonyms: Arakawa syndrome 1; FIGLUria; FIGLU-Uria; formiminoglutamic acidemia; formiminoglutamic aciduria; formiminoglutamicaciduria (FIGLU-uria)
Parent terms: is a vitamin metabolic disorder; is a autosomal recessive disease
